# THAP10 (THAP domain containing 10)

Organism: Homo sapiens
Source: ChEA3 tissue library, pancreas
Content: genes co-expressed with the factor in samples of this tissue

Co-expressed genes (300):
RP11-73B8.1, RPL21P66, RPL21P126, AC006445.7, RPL23AP18, RPL21P106, RP11-112N19.1, RPL21P42, RPL21P2, ATP5F1CP1, RPL7P45, RPL5P26, RPL21P33, RP11-69M1.3, RPL21P110, RP11-536C10.1, CTD-2116N17.1, RPL21P104, RPL35P9, RP11-177C12.4, RPL21P136, RP11-336N8.3, TOMM20P1, KRASP1, CTD-2015H6.2,
AC073610.5, RPL23AP52, RPS27P14, SMCO1, NPM1P32, RP11-9D8.1, RPL21P107, RPS4XP18, NACA2, SYNJ2BP-COX16, RP3-522P13.1, RP11-490K7.1, RP11-81H14.3, RP11-175B9.3, FTH1P20, NPM1P10, RP11-84O12.2, RP1-281H8.3, AC090602.2, RPL21P71, RPL21P129, C1GALT1C1L, CDC42P2, ST13P13, TRDMT1,
RPS27AP2, AC013429.4, TPT1P14, RPL23AP77, RPL21P109, RPL21P103, CTD-2119L1.1, AL356289.1, RP11-56H16.1, RP11-204C16.4, RPL7P58, RP11-444J21.2, RPL21P75, RPL23AP31, RP11-569A2.2, NIFKP2, RP11-372K20.1, RPL21P47, GAPDHP76, RP11-566K19.8, EEF1A1P29, HNRNPA1P57, RP11-88E18.1, CNOT7P2, RP11-791G16.4,
ADH5P2, PDLIM1P1, HIGD1AP14, METTL15P3, CLIC1P1, ST13P21, RP11-341D18.6, RPL23AP78, RP3-472M2.2, ZNF725P, CTB-50E14.5, GPATCH11P1, RPS26P3, RP11-11C20.1, RP11-361A23.2, RP11-254A17.1, ADH5P4, CHCHD3P3, ZNF736P6Y, RPS6P22, ZNF679, PRELID3BP10, RP11-101E19.8, ATP5PBP1, RPL23AP38,
SLC25A15P2, SPHAR, RP11-1082L8.1, RPL23AP73, RP11-760D2.13, RP11-10F11.2, RP11-162I7.2, KLHL2P1, RP11-32B5.2, RP11-953B20.2, RP11-760D2.4, PIGPP2, CTD-2122P11.1, PIGPP3, MAGOH2P, CTB-1I21.2, RP5-1053E7.3, ST13P19, RAP1AP, SLC25A6P3, RP11-58H15.3, RP11-365D23.4, RP11-293D9.2, RP11-57B24.2, ZNF736P5Y,
ZNF735, RP11-182N22.7, FAM8A3P, RP11-47G4.1, ELK2BP, RP5-837M10.1, RP1-319M7.2, RPS7P15, RPL29P33, HSPD1P8, RP4-604A21.1, PTTG1P1, HNRNPA1P66, VDAC2P1, RP11-58A17.2, ST13P15, RP11-959F10.5, FCF1P5, IL2, OR10AE1P, RPS26P47, ZFRP1, RP11-665C16.1, FAM220BP, IPO7P1,
CTD-2571L23.9, CDC42P5, RPL7P7, AC002519.6, RP5-1021I20.4, KRT18P35, RPL7P50, UBE2CP1, RP11-813P10.2, CTD-2272G21.2, RP11-225N10.3, CTB-88F18.2, RP3-355L5.3, RPL21P65, RP4-607J2.1, SMARCE1P2, AC027612.1, RP11-557F20.2, MSTN, YBX1P3, FKBP4P6, BTBD10P1, YWHAZP7, BTBD10P2, RPL23AP50,
ZNF728, CTC-250P20.1, RPL7P51, TFAMP1, NPM1P27, RP11-274J15.2, AC007318.5, RNASE8, RP11-117N2.2, RP11-62E14.2, RP13-346H10.2, MAPK6P2, HNRNPA1P7, HERC2P10, ST13P16, RP1-101G11.2, RPL7P16, GS1-309P15.4, RP4-792G4.3, RP11-629O4.1, GDI2P1, YWHAEP5, RBMXP1, RP1-102G20.4, HNRNPCP10,
RP11-23F23.3, RP11-317B3.2, RP11-136C24.1, HNRNPA1P69, EEF1A1P5, RPL21P4, NAP1L4P3, BEND3P2, RPL23AP95, RAP1BP3, RPS27AP1, RP11-214J9.1, EFCAB10, PABPC1P2, ST13P20, RP11-454P7.1, ST13P10, XXBAC-B562F10.12, AC013474.4, CTD-2158P22.4, ADH5P3, VPS26AP1, ZNF479, RP11-19G24.1, RPL21P134,
RPL3P11, RPS26P54, RP11-262D11.2, RP5-933K21.2, RP11-212P7.1, CTD-3018O17.6, SLC2A3P4, SINHCAFP1, C6orf163, RP3-509I19.1, CTAGE15, RP11-423F24.3, KRT8P28, AC092155.1, KRT8P25, RP11-203L2.3, HNRNPCL1, RP11-355K23B.1, RP11-244N20.7, RP11-112N19.2, RPL23AP61, AC010412.1, AC022405.1, RP11-1042B17.1, TMED11P,
ENPP7P12, RP11-3D23.1, RP11-73M18.11, RP11-325E14.2, LARP1P1, HSPD1P6, CTD-2313J17.3, RP11-173A6.2, NFYAP1, H2BP1, SAMD7, RP11-446E9.1, CTB-1048E9.7, RPL21P43, TOMM20P4, RPL29P22, PRDX3P2, TLK1P1, RP3-347M6.2, RP11-536C10.12, HNRNPA1P43, CTD-2158P22.1, AC009362.2, PAICSP4, AP000436.4,
RPL7P48, RP11-151F5.2, HNRNPCP6, MTND2P32, RPL26P19, HNRNPA1P22, FTH1P1, CHCHD3P1, TNPO1P3, RP11-760D2.7, CDC42P6, PDE7B, CTC-559E9.6, RPL3P5, TTLL2, ADAM7, PCDHGC5, CROCCP5, GLULP4, POM121L14P, RP11-365O16.5, BNIP3P25, TAS1R1, MTCYBP14, SF3A3P1
